Gene list: commissural neuron axon guidance
Species: Homo sapiens
Database: Harmonizome dataset GO Biological Process Annotations 2023
Description: The process in which the migration of an axon growth cone of a commissural neuron is directed to its target in the brain in response to a combination of attractive and repulsive cues. (Gene Ontology, GO_0071679)
Link: http://amigo.geneontology.org/amigo/term/GO_0071679
Set type: biological process
Association: gene-biological process associations from curated gene annotations
Measurement: association by literature curation

Genes (9):
NCAM1, GDNF, EPHB2, RYK, ADAM17, SMO, VEGFA, NFIB, NELL1
